Set: PMC7608835-aba3058 Table S5.xlsx-RING1B EWS-FLI1 REPRESSED-RING1B EWSR1-FLI1 Repressed Genes FLI1
Species: Homo sapiens
Database: Enrichr library Rummagene transcription factors
Study: PMC7608835
Set type: gene sets mined from supplementary tables of open-access papers
Resource: https://rummagene.com/

Genes (166):
ABCC3, ADCY9, AKT1S1, ALDH3B1, ANKRD52, ANXA2, ANXA2P2, ARHGAP1, ATOSB, BCO2, BET1L, BRD10, CAPN3, CAPN6, CAVIN1, CCDC146, CCN2, CD274, CD68, CEACAM19, CHMP4C, CHODL, CIC, CLDN15, CPOX,
CRIM1, CYP4F11, CYP4F12, CYP4F2, DACT2, DMPK, DNAJC1, DOCK4, DRD1, EEIG1, EFHD2, EHD3, EMCN, EMILIN1, EMILIN2, EMP1, EPAS1, FERMT3, FICD, FKBP11, FOSL1, FOSL2, FRG2, FRG2B, FRG2C,
FUCA1, FXYD5, GADD45B, GLIS3, GNS, GOLGA3, GPD1L, GXYLT2, HBEGF, HCN2, HEG1, HMOX1, HRC, HSBP1L1, IFITM2, IFITM3, IGFN1, IL20RB, IL7R, IQCN, ITGB5, KANK2, KCNIP1, KDELR3, LARGE2,
LDLR, LEFTY2, LGALS1, LMO7, LTB, LTBR, MAP1LC3B, MAP1LC3B2, MAPK8IP1, MEST, MMP14, MNDA, MPP4, MT1X, MT2A, MYADM, MYBL1, NAGPA, NEDD4, NEFM, NES, NFIX, NTSR1, NUMBL, OCLN,
OSBPL5, OSMR, P4HTM, PAPSS2, PARVA, PDCD1LG2, PDGFRL, PDIA3, PIEZO1, PIM1, PLA2G15, PLAAT3, PLAUR, PLSCR4, PLXDC2, PPAN, PPAN-P2RY11, PRNP, PRRT2, PTEN, PTGFR, PYHIN1, QSOX1, RAP2B, RNF11,
RPIA, RTL5, RTL8A, RTL8B, RTL8C, SCUBE1, SDC2, SDF2L1, SEMA3C, SERPINE1, SERTAD3, SERTM1, SLC17A5, SLC27A1, SLC35E1, SLC35F6, SLC46A3, SLC67A1, SLC7A6, SLC9A1, SMAD7, ST3GAL5, TBC1D2, TENM3, TGFBI,
TMEM214, TMEM39A, TMEM59L, TNFRSF12A, TNFSF18, TPPP3, TRAM2, TREX2, TRIM50, TTLL7, UBASH3B, UBD, UROS, WDFY2, YIPF2, ZFP36
